MP:0004042 decreased susceptibility to kidney reperfusion injury
Mus musculus, Enrichr library MGI Mammalian Phenotype 2017

Set type: genes associated with a phenotype

Genes (15):
- Nos2 (nitric oxide synthase 2, inducible)
- Smad3 (SMAD family member 3)
- Tlr4 (toll-like receptor 4)
- Tlr2 (toll-like receptor 2)
- Myd88 (myeloid differentiation primary response gene 88)
- GUCY2GP
- Parp1 (poly (ADP-ribose) polymerase family, member 1)
- Mir21a (microRNA 21a)
- Thbs1 (thrombospondin 1)
- Il1r1 (interleukin 1 receptor, type I)
- Ccr2 (C-C motif chemokine receptor 2)
- Adora3 (adenosine A3 receptor)
- Mep1b (meprin 1 beta)
- Cd44 (CD44 antigen)
- Wdr83 (WD repeat domain containing 83)
